Curated Gene Ontology annotations of one organism
Evidence codes: ISS sequence or structural similarity

extracellular region (cellular component, GO:0005576)
- GP (Envelope glycoprotein): located in, ISS

host cell plasma membrane (cellular component, GO:0020002)
- GP: located in, ISS

virion membrane (cellular component, GO:0055036)
- GP: located in, ISS

Organism: Tai Forest virus - Cote d'Ivoire, Cote d'Ivoire, 1994
